sister chromatid biorientation
Saccharomyces cerevisiae S288C, Gene Ontology annotations

The cell cycle process in which sister chromatids establish stable attachments to microtubules emanating from opposite spindle poles.

Identifier: GO:0031134
Synonyms: chromosome biorientation; sister kinetochore biorientation
Parent terms: is a attachment of spindle microtubules to kinetochore; part of sister chromatid segregation
Child terms with annotated genes: mitotic sister chromatid biorientation (14)
Aspect: biological process
Evidence codes: IGI genetic interaction; IMP mutant phenotype; NAS non-traceable author statement

Genes annotated directly (12):
- SLI15 (Sli15p): involved in, NAS PMID:19158380
- SPC105 (kinetochore-microtubule binding complex subunit SPC105): involved in, IMP PMID:19893618
- SGO1 (Sgo1p): involved in, IMP PMID:17980598; IMP PMID:18081426; IMP PMID:25236599
- NBL1 (borealin): involved in, NAS PMID:19158380
- RTS1 (protein phosphatase 2A regulatory subunit RTS1): involved in, IGI with SGO1 PMID:25236599
- SPC24 (kinetochore-associated Ndc80 complex subunit SPC24): involved in, IMP PMID:21256019
- BUB1 (protein kinase BUB1): involved in, IMP PMID:18081426
- BIR1 (survivin): involved in, NAS PMID:19158380; IMP PMID:19528231
- IPL1 (aurora kinase): involved in, NAS PMID:19158380
- MPS1 (serine/threonine/tyrosine protein kinase MPS1): involved in, IMP PMID:18060784
- SHP1 (protein phosphatase regulator SHP1): involved in, IMP PMID:20483956
- CDC48 (AAA family ATPase CDC48): involved in, IMP PMID:20483956

Complexes and other annotated entities (1):
- Chromosomal passenger complex: involved in, NAS PMID:19158380

Further genes annotated to more specific terms (13):
SPC34, NDC80, HSK3, DAD3, DAD4, DAM1, ASK1, DAD1, DUO1, CDC28, STU2, DAD2, SPC19
